nfya-1 (Nuclear transcription factor Y subunit nfya-1)
Caenorhabditis elegans, TFLink, small- and large-scale evidence

Targets (3133):
aka-1 cec-3 vha-1 gpap-1 pcp-1 ncs-4 plk-1 snrp-40.1 klp-19 tag-275 prk-1 ddx-23 snpc-3.4 inx-12 hmg-11 pisy-1 ostd-1 aip-1 moc-3 lgg-3 lim-7 alh-9 rde-3 sel-10 hsp-6
gob-1 lsl-1 eif-2beta ska-3 pak-2 wdr-48 unc-38 chin-1 his-24 cdc-42 pqn-41 gst-20 hrpf-1 symk-1 dpy-23 rps-20 nhr-66 mrps-18B sul-1 eef-1B.2 ceh-88 cct-2 xrep-4 fbxa-94 sym-3
mrps-9 sup-46 hcp-4 fkh-7 zyg-1 tim-1 unc-46 haf-7 ret-1 madd-2 swsn-2.2 sea-2 akap-1 tag-322 lntl-1 pes-5 gen-1 aqp-2 aqp-1 rps-17 ufd-3 kin-14 amt-2 fic-1 affl-2
col-71 cri-2 egl-4 arp-1 pqn-20 rsf-1 trpp-6 rbg-1 cox-5A srw-63 ketn-1 set-2 ruvb-1 gst-30 chaf-2 fbxa-167 puf-9 hasp-1 bath-41 skn-1 sue-1 fkb-7 calu-1 madf-10 ceh-6
memb-2 pas-4 par-1 dnj-8 cmt-1 mdh-2 maea-1 lem-3 dnj-11 din-1 prx-19 twk-48 tyr-1 blos-8 znf-598 wwp-1 srh-2 nmtn-1 tag-273 pph-5 aly-2 clec-53 rog-1 srw-89 pab-1
rpt-5 nrde-4 npa-1 oaz-1 smcr-8 mag-1 cacn-1 suco-1 zak-1 unc-18 tipn-1 crn-1 tag-266 atg-4.1 sph-1 rsp-7 sad-1 pqn-87 zhit-1 fbxa-55 nas-38 egli-1 nhr-84 cyp-25A2 cytb-5.1
sec-16A.1 nuaf-1 dhhc-7 cor-1 eor-1 folt-1 rpb-10 idhg-2 ama-1 gna-1 abcf-3 dur-1 ints-1 kbrl-1 clh-1 egl-21 fbxa-145 epg-3 sec-23 vps-32.1 sucg-1 rom-5 daf-2 mrpl-49 asp-6
frm-3 snr-2 mec-6 tap-1 ect-2 duxl-1 tofu-6 hum-8 iff-1 kcnl-2 stt-3 spp-6 bath-42 exo-3 atgp-1 wdr-46 cee-1 spr-1 wve-1 chst-1 rpl-38 pfd-4 acdh-3 pinn-1 pph-4.1
pgph-3 ard-1 dao-4 tars-1 mcm-3 unc-26 mafr-1 pph-4.2 rpb-7 mxl-2 slrp-1 slc-17.6 lin-42 gfi-3 lst-5 tag-131 sqv-6 hlh-19 cdt-2 ipla-6 mom-4 bed-1 bpl-1 eef-1A.1 otub-2
let-858 metl-17 ttx-7 lim-9 dyf-2 exos-8 tbck-1 unc-95 rsp-2 abi-1 xdh-1 lnp-1 ugt-44 hsp-16.2 unc-43 ttc-7 npr-23 unc-116 acly-1 nhr-190 pabp-2 bmk-1 pcn-1 nspd-7 rsp-3
gcc-1 rod-1 kvs-3 zfp-3 cup-2 vab-10 polh-1 snf-11 aqp-10 enu-3.1 got-2.2 cal-1 rbm-3.2 ger-1 metl-5 dve-1 ephx-1 hop-1 sly-1 nhr-237 fbxa-158 nog-1 pha-4 cyp-33C7 ugt-4
daf-41 ubr-4 cdf-1 hid-1 sgt-1 thoc-7 pen-2 sav-1 nhr-34 agxt-1 cdc-37 hsp-12.6 cul-3 rsu-1 sdc-3 bath-10 mrps-6 cyp-37B1 rgs-5 pals-22 nsun-5 fln-1 rps-7 rbc-2 calm-1
npp-1 rcor-1 fbxc-54 lsy-12 sep-1 ppfr-4 lonp-1 trr-1 efr-3 sfxn-2 chil-24 cblc-1 utp-20 ehs-1 bath-34 pitp-1 sek-3 acl-8 bet-2 pnn-1 cku-80 mig-22 gfi-2 san-1 ani-3
rtfo-1 duo-3 zipt-9 unc-73 mrpl-15 fbxa-134 cnb-1 vha-10 nhr-256 arrd-18 dhs-6 lin-28 eef-1G ddp-1 mtcu-2 fkh-2 cap-1 ets-5 rab-6.2 sams-3 atg-13 txdc-9 alfa-1 hsp-4 rict-1
ahsa-1 attf-3 bir-1 unc-120 alg-2 rpt-3 dnc-4 ent-6 reps-1 piki-1 pars-2 gpdh-2 klp-7 zip-4 klp-11 ntl-3 nmt-1 fib-1 hpo-9 ceh-14 cox-6C spat-2 hmg-1.2 pdi-6 ttr-41
sds-22 dur135 nspc-17 mma-1 top-2 tbcb-1 epg-6 ilkp-1 orc-1 pole-4 ceh-62 dnj-16 lin-9 zipt-1 hecd-1 aipl-1 alg-1 tin-9.1 unc-31 pdi-1 rpn-12 eat-16 uev-1 egas-1 rps-2
sft-4 tomm-40 chaf-1 ubh-4 sptf-1 ubxn-4 cerk-1 hmgr-1 lmn-1 sin-3 rabx-5 adm-2 enri-1 ncs-3 ift-81 lir-3 ctf-4 exo-1 rpl-24 col-2 zen-4 sel-1 fan-1 rsr-2 stau-1
agt-2 taf-4 smg-2 acy-1 ltah-1.2 pqn-80 mup-4 pqn-53 pax-3 srf-3 npp-3 mrg-1 hsp-3 copb-2 mdl-1 pgal-1 pfs-2 ent-1 nhr-58 lgg-2 spd-5 hinf-1 ttr-36 sor-1 nhr-85
his-41 rnh-1.0 mes-2 vha-14 gars-1 prp-8 tads-1 cdk-2 mpdu-1 mus-81 pghm-1 pdi-2 pyc-1 lim-8 rps-24 athp-1 atg9 nud-1 abcf-2 ints-2 mccc-1 gid-8 rpl-28 vab-1 hacd-1
sulp-7 fli-1 pde-4 gbas-1 rer-1 rgr-1 orc-5 lect-2 dnj-22 rnf-121 nuo-3 kgb-1 ubc-19 flap-1 vab-7 cpf-1 pqn-70 alh-1 rnr-1 cept-2 npp-7 lgc-34 str-176 rpb-11 egl-30
nspf-1 ife-3 ras-2 mrpl-20 sfxn-1.2 srx-101 oxy-5 dnc-3 nhl-1 tomm-20 nhr-59 rpl-12 tomm-70 sft-1 rde-1 ari-1.4 sar-1 mnat-1 cebp-2 tre-1 tag-294 math-33 spp-2 wah-1 mut-16
sma-10 xbx-6 rbm-7 cpr-6 pcrg-1 pmp-3 nhr-25 snpc-4 rps-28 rmd-2 unc-33 taf-3 ubxn-6 cyp-33C9 exos-7 rps-14 gcst-1 aldo-1 rpl-5 fbl-1 pptr-2 zyg-11 acs-4 rpb-4 ubql-1
tmed-10 lam-1 tyr-3 mys-1 glr-1 mdt-19 uba-2 snu-66 egl-44 ani-1 mek-1 ncbp-1 cfap-36 pot-1 usip-1 dcap-1 klp-20 dpy-22 nmat-2 srh-89 rpn-7 flp-9 elt-2 pcf-11 icd-1
vpr-1 mrpl-34 snr-1 his-35 ucr-2.2 mics-1 dmd-7 ref-2 atg-9 eel-1 tab-1 nol-10 lea-1 nhr-97 supr-1 C51G7.5 jnk-1 bbs-9 cest-25 gfm-1 rpl-26 cyp-35A2 nol-56 xpo-2 somi-1
dnj-25 vps-36 nhr-69 ddx-19 chk-1 dcn-1 mys-4 tsp-17 clec-87 pdhb-1 ddx-17 dlst-1 cyn-10 hlh-30 arrd-19 skr-19 kbp-3 nhr-132 nfx-1 pas-1 nlp-15 riok-2 hrpk-1 sur-2 smgl-2
vps-15 evl-18 wrm-1 myrf-2 sut-2 twf-2 mbtr-1 lmd-3 unc-45 adpr-1 hmg-6 mrps-34 srd-44 srd-4 rpl-17 ech-1.2 gst-5 cyp-33C5 casy-1 dhhc-9 cpz-1 dnj-23 cul-4 pde-1 SRP54
impt-1 rrf-3 vrp-1 FKBP-2 cisd-3.2 his-1 ubc-25 dlat-1 unc-40 sid-5 lin-49 ubxn-1 sorf-1 pbs-1 mau-2 mob-2 set-17 gcy-33 vab-3 ego-2 rde-12 aps-3 eas-1 fbxc-29 clip-1
rund-1 aspm-1 umps-1 tac-1 snpc-1.1 aagr-4 nuo-1 rps-29 arv-1 ssb-1 rpl-21 cpna-5 srpa-68 maco-1 mrps-7 bre-4 nipi-3 dars-1 smg-1 parp-1 rpoa-12 kel-3 suox-1 adh-1 clp-4
pbs-3 drr-2 pafo-1 ccg-1 dyf-3 acer-1 nhr-40 smo-1 evl-14 ippk-1 frl-1 rpc-1 lmd-2 eif-3.I unc-1 mtr-4 cnep-1 mom-1 ztf-23 xpo-3 unc-23 hpo-34 ahcy-1 tmbi-4 nhr-291
ubl-5 letm-1 rpb-3 vha-12 cnx-1 ztf-18 wdfy-3 cwn-1 cra-1 rfc-1 rgs-6 metl-6 npp-23 taf-11.3 mlc-5 yars-2 vps-25 dhs-1 ccnk-1 teg-1 crh-1 ces-1 ave-1 dpy-30 sam-4
mcm-5 glb-34 riok-3 mab-21 dhhc-14 rpn-1 npp-20 gut-2 atp-3 fbxa-10 abts-1 acy-3 dod-21 daao-1 fbxa-128 hil-1 jmjc-1 tbg-1 plrg-1 mtm-6 sec-24.1 fem-3 ifg-1 thoc-3 ndk-1
hlb-1 icmt-1 twk-29 dct-16 acdh-13 denn-4 gbh-1 bir-2 zig-9 haf-6 pqn-71 mca-2 hyl-2 cct-4 tsp-2 nhx-5 ccz-1 usp-39 mcm-2 tkt-1 par-3 fbxa-83 ceh-13 unc-80 mab-3
imph-1 pept-1 sec-5 ccdc-47 che-14 prx-11 ooc-3 ebp-2 vbh-1 hrpf-2 stc-1 rocf-1 cup-16 fum-1 ced-5 toc-1 ztf-7 ddb-1 romo-1 perm-3 rpt-2 tra-2 fkb-2 act-5 gst-27
sart-3 wts-1 che-10 dis-3 cpg-4 mpz-1 tin-9.2 cas-1 ints-4 hrpu-1 elo-1 ceh-92 gcsh-2 cdr-2 chn-1 swp-1 ivns-1 mab-20 phm-2 fbxc-23 ral-1 gpc-2 sup-10 klp-18 rfl-1
fbxa-64 rme-6 nprt-1 akir-1 catp-7 ceh-34 gex-3 lpr-1 exoc-7 spcs-1 osta-3 unc-50 snfc-5 unc-85 tbc-14 mrt-2 maa-1 unc-77 idhg-1 sup-1 hpl-1 mrp-2 gpi-1 rgs-4 nhr-181
iscu-1 cyp-43A1 dnj-14 rab-39 npp-5 cosa-1 aakb-2 erh-1 lin-29 ubc-18 slc-17.1 ubc-3 prcc-1 dli-1 cyn-1 cdkr-3 klc-1 srw-112 sec-31 glb-14 uaf-2 lin-52 sax-2 rps-15 rbm-26
ivd-1 col-72 rps-15A cox-10 tag-18 dnj-20 alg-5 hxk-1 algn-10 ttr-45 gsy-1 erd-2.2 aars-1 dnc-6 mdt-18 lcmt-1 mog-4 crh-2 mrpl-45 slc-30A5 tbc-1 tps-2 ptl-1 gly-8 xpa-1
ttb-1 upp-1 hyl-1 kars-1 mrpl-47 pvf-1 emb-5 nhr-50 lec-4 cars-1 pat-6 fbxa-60 ints-5 strl-1 frpr-14 try-3 txbp-3 ash-2 aly-3 aak-2 kbp-1 eak-7 clec-146 mesp-1 acl-2
srh-17 usp-46 cdc-5L taf-11.1 tag-123 stl-1 mcm-4 Y74C10AM.1 pld-1 dhhc-11 hgap-1 btb-16 mdt-22 lido-13 nhr-65 hrpa-1 cest-13 lipl-5 fce-2 zip-3 pgk-1 hmp-2 mocs-1 saps-1 ida-1
gei-8 pfkb-1.2 npp-2 yif-1 rnh-2 ego-1 glr-6 aco-2 nhr-35 str-101 snx-1 uggt-1 clu-1 marb-1 aps-2 hcp-3 daf-18 mif-4 aqp-9 elt-1 cyn-3 rpb-8 rpl-10a irld-34 rps-13
slc-36.3 nhr-48 rpl-6 mev-1 pat-4 cyp-33C6 immt-1 fubl-3 pxn-1 rpl-42 xnp-1 mig-1 sec-22 gei-6 hex-3 scav-6 nep-3 gly-7 mbk-1 wee-1.3 lin-7 fncm-1 ubc-20 ceh-2 icd-2
atg-18 plc-2 sgca-1 cpg-8 mask-1 dgat-2 ipla-7 daf-1 mff-2 mif-1 sna-2 idhb-1 egg-5 clec-78 cest-3 ceh-45 tatn-1 snf-6 cdc-48.2 unc-108 nsun-1 nhr-3 sas-5 lsm-5 rfc-2
fmo-3 ckc-1 hsp-16.41 bre-1 tin-13 him-10 rec-1 mnm-2 rpl-22 hgap-2 sop-2 mcd-1 sup-35 rde-4 elpc-2 csc-1 hat-1 npp-6 dhc-1 lys-4 hsr-9 hda-6 xol-1 ekl-6 pan-1
mrpl-17 vps-52 skpt-1 tat-1 hgrs-1 cest-5.1 mpz-3 mig-5 rpb-12 mob-1 cal-4 mbk-2 tbb-1 sql-1 ugtp-1 acdh-7 apm-1 mrps-12 unc-89 coh-3 ify-1 btbd-10 nlp-40 pde-6 gst-1
kbp-5 hrg-1 rop-1 usp-33 ragc-1 syd-2 ooc-5 sbt-1 ahr-1 ril-1 rpn-2 puf-12 pbs-7 cyp-13A5 sftb-1 cls-3 eif-3.B nadk-2 rbr-2 swt-4 fbxb-88 nhr-79 cyb-1 homt-1 rmh-2
ags-3 unc-70 par-5 ipla-2 pde-2 hpr-17 cyp-13A2 gba-1 ilys-4 rpl-36 pid-4 fmo-2 ztf-9 acox-3 hmg-12 phb-1 isp-1 xpb-1 fkh-9 nra-2 spr-3 efl-3 abce-1 sod-2 aps-1
tbc-11 ceh-24 prdh-1 hel-1 dbt-1 CNT acdh-11 hpo-8 rps-27A far-2 rps-18 nhl-2 slc-28.2 ess-2 mars-1 zyg-9 ben-1 hrde-4 mig-14 cpsf-1 mrpl-35 pkc-3 trap-4 enol-1 cct-1
ech-2 rbc-1 trm-1 cpt-2 fcd-2 set-1 sftb-2 cyc-1 rsd-3 dpyd-1 asp-12 rpl-11.2 acs-7 cyp-13A8 lfe-2 arx-2 ubc-6 npp-22 sftd-3 vps-60 mrps-16 srp-7 ptr-15 sem-5 tmd-2
act-3 skr-16 fcho-1 set-6 clec-104 unc-36 pqn-68 psf-3 tba-4 agl-1 smc-6 ugt-40 smc-5 mec-3 gdh-1 acs-19 ten-1 mex-1 dhs-8 ctr-9 sod-1 spg-20 emre-1 sdn-1 nos-3
shk-1 cyp-25A4 acs-16 erfa-3 pign-1 nfi-1 wdr-20 ubxn-3 tufm-2 ifet-1 sdz-32 lev-9 sptf-2 lin-14 gtf-2E2 apb-1 pdxk-1 epg-7 pqn-62 unc-25 ltah-1.1 ifbp-1 tsp-21 let-268 gei-14
rpn-11 mrpl-37 uba-5 cyp-33C8 rps-9 pitr-1 tag-124 mpk-2 rrsr-1 unc-76 rde-2 cul-2 pap-1 brc-1 his-4 mtch-1 chil-13 ampd-1 dhs-11 tag-353 pigx-1 nst-1 hrpr-1 ttx-1 fbxb-58
dcp-66 cah-4 zhit-3 soc-2 trap-2 ada-2 cdc-48.1 bag-1 grk-2 ttr-37 sptf-3 rps-25 erp-44.1 cyp-34A8 twk-5 bgal-1 cpf-2 nol-6 eif-2Bdelta atg-3 ile-2 vps-50 knl-2 daf-16 gsa-1
cox-4 elp-1 sym-4 egl-38 ttr-6 alh-8 pro-3 mrpl-40 cox-5B erfa-1 ife-4 prp-4 spk-1 mek-5 tag-325 mtx-1 rrf-2 rha-1 gly-6 nspa-9 bath-43 kel-8 rpl-9 rbx-2 eif-2Bepsilon
mig-13 elo-6 fbxa-141 ncap-1 npp-18 unc-44 sma-3 gld-2 xbp-1 pfn-2 tig-2 lin-31 dyc-1 sri-29 ugt-19 sars-2 spas-1 uggt-2 rde-10 nuo-2 nduf-7 fox-1 his-3 ears-2 vps-45
ent-2 ucr-2.1 ddi-1 fbxa-67 snb-1 sto-4 glb-6 let-413 spe-39 let-99 coh-1 try-5 egl-13 mtm-9 rpl-7 fbxa-202 rme-8 pdi-3 nstp-6 cua-1 ubxn-2 toe-1 sars-1 svh-2 let-381
lsy-22 mab-9 nol-14 cchl-1 rae-1 fkb-1 cdd-1 sri-38 chp-1 nhr-68 sec-16A.2 let-504 lag-1 rnf-1 phf-10 enpl-1 sir-2.2 nbet-1 rbm-42 slc-30A9 rpl-39 daf-10 rbd-1 clec-115 rps-8
mup-2 acr-15 lin-35 atf-2 cox-6B vha-13 snf-10 mrpl-12 epi-1 hcf-1 hpo-31 clh-5 unc-61 lin-56 tln-1 hpo-18 ubc-21 pes-9 flp-23 hda-1 rpl-3 srbc-79 zipt-11 xbx-9 nkb-1
eif-2gamma acdh-9 taf-6.2 nyn-2 pgp-3 rbf-1 fbxa-12 ymel-1 dnj-13 sdha-1 ptp-1 pab-2 bli-6 mrpl-39 tbb-2 nhr-95 phip-1 kap mmcm-1 fkb-6 hpo-12 czw-1 npp-13 vha-8 rps-23
cts-1 fbxa-76 knl-3 snr-6 clic-1 dnc-1 paa-1 pud-3 pal-1 magi-1 ttc-4 atx-2 rbm-28 nhr-228 hxk-2 rpl-35 ceh-100 act-4 eif-2Bbeta myo-3 spt-16 clec-48 gkow-1 his-72 nifk-1
manf-1 snx-13 ztf-3 cdc-14 memb-1 let-2 plp-1 sel-9 mrps-24 nsf-1 spp-13 dohh-1 pfd-1 gtbp-1 ubc-9 pdp-1 rps-3 lact-9 mrps-18A aakg-4 nhr-31 ceclc-5 sgn-1 piga-1 pfn-1
nap-1 wrb-1 piit-1 unc-27 ubr-5 clec-157 farl-11 szy-2 ufc-1 knl-1 lin-10 ddx-15 nhr-232 eor-2 lin-13 tol-1 clec-150 mif-3 metl-1 him-17 frg-1 hrpl-1 sdz-7 mak-2 chup-1
gpcp-1 slc-25A46 rab-5 dlg-1 unc-115 ceh-99 rpl-37A fbxa-11 crml-1 tag-267 asd-2 npp-21 cisd-3.1 lin-61 sir-2.1 inf-1 sco-1 ceh-76 anc-1 hil-3 copd-1 his-2 wip-1 pig-1 Y73E7A.6
col-38 abhd-11.2 fust-1 gst-42 emb-4 tut-2 pek-1 sqv-1 rnp-2 vig-1 rad-23 let-716 ech-4 unc-112 jmjd-4 aqp-11 pnk-1 spp-3 dhs-21 mtss-1 iff-2 mcp-1 dsh-2 phb-2 dhs-2
dim-1 mcrs-1 gstk-2 srh-269 mai-2 sec-61.A rnp-5 ncr-1 rab-11.1 sys-1 fbxc-19 lsm-1 tpa-1 pqn-39 kin-10 glrx-10 spe-6 acs-12 pigb-1 rpn-3 sox-3 csb-1 psf-1 trap-3 zip-10
mrpl-55 oac-14 bckd-1A frm-10 ppgn-1 edc-4 smn-1 cel-1 sax-1 nstp-8 polk-1 arl-8 mbd-2 jph-1 zig-12 ppm-1.A tyra-2 lpr-3 sdz-1 ppm-1.H mrpl-11 bcl-7 ribo-1 lid-1 goa-1
efl-1 coa-5 nubp-1 nmad-1 gon-14 smu-2 mrpl-36 fbxa-137 nhr-94 old-1 arx-6 pas-5 pptr-1 copg-1 pms-2 vars-1 crt-1 lem-4 ptp-3 tag-65 tnt-2 pid-3 uba-1 rbg-2 ntl-11
snap-1 uso-1 gst-28 let-754 kel-1 mrpl-9 snr-3 unc-32 znf-207 rnt-1 ero-1 sqv-8 mel-32 ima-3 hif-1 plpp-1.2 lpd-6 mvk-1 rrc-1 amx-3 sti-1 skr-1 smk-1 capg-2 ncs-2
abhd-12 nit-1 znfx-1 coa-3 mes-6 cccp-1 set-16 adm-4 cnk-1 saeg-2 sre-23 crld-1 hcp-1 pygl-1 dnj-19 ptr-14 grp-1 sma-9 adt-2 fbxa-77 riok-1 tres-1 ugt-20 cup-5 mml-1
dxbp-1 cec-5 cdk-11.1 gsp-2 rpy-1 lin-5 rpl-18 mai-1 cyn-12 fat-3 rps-21 rpl-19 urm-1 icln-1 tpp-2 gpx-5 rpl-11.1 kap-1 tag-280 cfim-2 lin-39 peb-1 cpr-3 nhr-133 kin-4
mppb-1 xpo-1 nep-26 atg-16.2 kal-1 grld-1 vwa-8 zig-1 hlh-11 rab-8 mix-1 mrpl-1 mib-1 did-2 pbs-6 bre-5 air-2 eaf-1 pbs-4 bath-39 rft-2 gpr-1 ckb-4 mrpl-13 cam-1
ech-5 mpz-5 hil-7 C51G7.1 rps-4 rpl-34 gmn-1 fbxc-44 spd-2 eya-1 usp-48 lsd-1 atp-1 mfap-1 ost-1 atp-5 lin-54 lin-15B npr-3 rpac-19 hst-6 arle-14 pcdr-1 paf-2 otub-1
mans-3 cyc-2.1 lron-8 klp-15 cyk-4 efa-6 snr-7 rfc-4 pqbp-1.1 csn-1 agef-1 nhr-154 cdap-2 bath-25 srh-250 pole-1 sup-26 str-253 nduf-9 iffb-1 ogt-1 cdt-1 lin-23 npp-14 myrf-1
mrps-35 spr-4 prp-6 cdl-1 spcs-2 cogc-4 let-630 plin-1 hum-2 cct-8 cox-7C rab-7 dnsn-1 cpl-1 vps-33.1 wht-7 cpsf-2 ccr-4 gcl-1 elks-1 spg-7 chil-23 pri-1 cyn-15 cav-2
mett-10 ufd-2 unc-30 his-48 gas-1 nucb-1 spch-2 rbbp-5 acl-3 pgam-5 dcr-1 hut-1 daf-22 fars-3 prmt-1 bud-31 pdzd-8 fem-2 sip-1 gcy-28 gpb-1 srh-36 del-5 hum-5 eif-1
dhfr-1 apm-3 unc-62 ikb-1 ztf-27 ajm-1 exoc-8 nono-1 isy-1 sws-1 sel-12 nkat-3 vps-24 hmp-1 gmps-1 smr-1 abhd-3.1 clik-1 ccf-1 ceeh-1 rpl-10L atad-3 orc-3 atm-1 cogc-2
kle-2 rpia-1 pyp-1 rpn-9 gmeb-1 tag-340 rps-11 hmg-1.1 glit-1 sec-24.2 mrpl-16 rpl-8 rps-12 clec-126 ire-1 mus-101 cmk-1 sol-2 nstp-4 nhr-47 etr-1 gpa-9 rpsa-1 syd-9 pqn-21
snx-3 pges-2 rsp-5 com-1 eif-3.C ppm-1.D lgg-1 tag-335 gpa-7 trpp-9 dao-5 pif-1 taf-12 mrpl-18 cyd-1 his-71 lipl-2 tba-2 lig-4 rps-27 mog-3 pqn-42 syf-1 sig-7 blmp-1
syx-16 wdr-23 rad-51 allo-1 pnk-4 ucr-1 wdr-5.2 tir-1 hpo-29 metl-9 thoc-5 ugt-64 prmt-9 nhr-134 rps-5 scc-1 dml-1 oga-1 dlc-1 mxl-3 apc-2 phf-34 rha-2 cey-1 unc-84
cope-1 trap-1 swt-1 mis-12 spe-48 abts-3 pqn-83 pbs-2 dot-1.1 mage-1 pals-27 got-1.2 pry-1 hars-1 cpx-1 smcl-1 hlh-1 rpl-23A.2 mekk-3 zwl-1 ceh-39 cdk-12 ipgm-1 ints-9 let-70
tbcd-1 ocrl-1 msra-1 figl-1 dut-1 ric-19 gst-43 cdr-6 pelo-1 hmg-20 ngp-1 atp-2 lex-1 npp-15 dnj-12 zoo-1 ast-1 plp-2 rps-26 cyl-1 cyp-33A1 csn-5 dpy-26 iars-1 pqn-51
rad-54.L2 pde-12 sas-1 eif-2D cox-16 fbxc-33 ras-1 tbc-3 nhr-142 rpl-14 srx-65 pqn-48 aman-2 mog-5 rnp-6 ant-1.1 cyn-7 anmt-1 cfim-1 fat-4 usp-14 rbx-1 ceh-93 vdac-1 dnj-29
hphd-1 col-167 cdc-73 mlcd-1 lin-24 pals-31 fbxa-95 bus-8 imb-3 calf-1 popl-7 sulp-2 ekl-4 ift-43 dpy-20 phf-14 pcaf-1 rskn-1 ept-1 pfd-6 dhs-26 lem-2 snu-23 lev-11 dlat-2
plpp-1.1 nhr-182 mig-17 cit-1.2 tax-6 mtm-5 mei-1 syp-2 bath-38 idha-1 tcer-1 ztf-13 tmed-3 chmp-7 let-711 acdh-2 col-63 ric-3 timm-17B.1 tppp-1 jkk-1 tcab-1 arx-5 algn-5 let-526
srpa-72 rpn-6.1 mrs-2 eif-2A rpl-29 nipa-1 clsp-1 gad-1 baf-1 isw-1 trpl-5 nas-10 emr-1 nhr-45 spp-1 selt-1.1 arrd-6 cpg-9 nhr-49 ntl-4 mab-10 mep-1 dpm-3 lin-45 ima-2
dnc-2 ttc-37 pxd-1 chat-1 mcm-7 imb-1 car-1 rcq-5 timm-23 met-1 sri-5 cdk-7 swsn-3 attf-2 daf-14 ppm-1.G rga-5 comp-1 mrps-15 swsn-9 eea-1 gtsf-1 mel-26 mab-23 lsy-13
daf-31 ced-7 snai-1 cest-4 sqd-1 popl-4 ets-4 mans-1 pop-1 amx-1 pir-1 arf-6 acl-1 rpl-32 mrpl-23 mrpl-2 ins-39 fubl-1 taf-7.2 lin-2 aco-1 gex-2 ssu-2 sop-3 bca-2
tmed-1 cdk-8 exos-3 arp-11 vha-9 fmo-4 fzy-1 bra-1 plpp-1.3 CelDi5 tag-52 fbxa-90 rga-2 mdf-1 ttm-5 unc-59 lpd-7 ssup-72 nhr-152 tag-77 pqn-27 rplp-2.2 dhs-20 ttll-4 eif-3.H
maph-9 egl-43 golg-2 rsl-24D1 wrt-3 cyp-33E1 tftc-1 hlh-32 cdk-5 fbxb-72 utx-1 mctp-1 nduf-6 madf-11 nxf-1 lsy-2 ggtb-1 hsp-110 slc-36.4 qars-1 pat-10 nhx-9 madf-2 fbp-1 kin-20
eef-2 dnj-9 cle-1 mut-15 ctns-1 col-185 ril-2 snr-5 tlk-1 sas-4 ran-3 hmbx-1 ehbp-1 sel-2 rbmx-2 rpoa-1 tsn-1 tufm-1 lin-40 try-10 tag-30 szy-20 asg-1 mtm-3 drap-1
algn-11 snpn-1 nlf-1 gst-7 mel-46 ubq-2 nac-3 rpn-5 mlk-1 gbh-2 lig-1 arf-5 taf-10 tdp-1 sec-12 ipla-3 apx-1 pdr-1 sec-61.G vps-35 taf-8 gtf-2H3 tmem-131 hal-3 rpl-18A
prx-13 simr-1 swsn-4 mrpl-19 acs-11 nhr-178 dna-2 uvs-1 stam-1 twk-25 spt-5 inpp-1 fld-1 fars-1 ctf-8 scyl-1 pmk-2 tub-2 unc-101 rsp-6 flcn-1 fipp-1 madf-6 flh-2 scav-3
serp-1.1 GluClX sox-2 tra-4 nex-2 fipr-17 ugt-49 rps-10 nob-1 fbxb-85 glb-1 sdc-2 cyn-9 sec-15 fau-1 lis-1 usp-5 vps-39 cyn-4 rsr-1 zfp-1 ned-8 hach-1 cJTB-like dagl-2
asp-1 npp-8 cwc-15 wdr-5.1 pals-19 miz-1 spdl-1 jun-1 tom-1 scc-3 cyk-3 angl-1 atln-1 syf-2 nhr-67 nhr-15 slc-25A42 fahd-1 rsp-1 pkn-1 ceh-27 toca-1 ugt-18 dapk-1 klc-2
bli-1 haf-3 asb-2 pcmd-1 ndx-6 ekl-5 malt-1 lin-36 rpt-1 ddo-2 acl-6 tag-51 rpa-2 vps-33.2 dyn-1 eif-3.D frm-4 dhhc-1 cpr-4 tlp-1 ttr-47 ace-4 lgl-1 mtrr-1 kcc-2
pat-3 atfs-1 pdl-1 spp-5 chd-1 srz-42 rpl-13 srr-10 adr-1 smd-1 ints-11 rskd-1 eri-5 ppfr-2 usp-3 nhr-184 drn-1 trpl-2 hsb-1 twk-13 rsa-2 zipt-7.2 unc-104 crn-7 syx-5
ugt-29 cdc-6 him-19 pho-11 acs-21 flh-3 snf-12 ets-6 oac-39 madf-9 unc-94 prp-19 gss-1 nhr-135 cdgs-1 cap-2 let-4 ubc-12 siah-1 lmtr-3 itsn-1 attf-5 tmem-107 cnp-3 far-7
spl-2 calu-2 vps-28 fbxa-37 sna-1 spd-1 lbp-4 hst-2 lpd-3 mes-4 nhr-105 dif-1 dad-1 rpb-6 mca-3 mxt-1 sec-61.B brd-1 hda-11 aagr-3 nfya-1 fmi-1 spat-3 pxl-1 nhr-64
cey-4 mdt-26 sup-17 gale-1 fbxa-3 suds-3 rpl-4 cyn-8 vps-37 tdo-2 arx-7 ccch-3 stip-1 taap-1 cdka-1 chch-3 egrh-2 eef-1B.1 micu-1 mrps-17 rga-4 zipt-2.4 ergi-3 lin-59 gem-1
rpl-15 ugt-5 epg-5 cic-1 aptf-2 maph-1.1 set-3 rbg-3 kxd-1 paqr-1 epn-1 egl-45 ints-6 rab-19 fbxa-66 ppk-1 hst-1 cct-7 mdt-1.2 air-1 sas-6 tsfm-1 nrde-2 ugt-2 ima-1
ham-3 icp-1 rab-1 dcap-2 ztf-17 hira-1 hrpu-2 nhr-104 vamp-7 paqr-2 snt-3 dpff-1 drh-1 spo-11 far-1 ergo-1 rbm-25 dld-1 swsn-6 atp-4 nex-1 imb-2 kin-1 suca-1 set-4
clpp-1 cpi-2 srh-16 tsp-7 app-1 nurf-1 prp-31 mrps-18C gcn-2 unc-132 fbxa-152 cids-2 kat-1 unc-105 pmt-1 ain-1 rpl-35A dlk-1 nkb-3 npp-24 ari-1.2 rib-2 nol-58 exos-2 hpo-40
lin-11 ule-5 sqv-3 spr-2 dcs-1 tctn-1 smu-1 nars-1 acox-1.1 idh-2 sma-2 arx-3 hyls-1 cct-6 acin-1 mboa-7 cyn-5 spe-46 cisd-1 patr-1 dhs-13 cpn-3 hil-2 sec-3 atl-1
pash-1 ubc-7 mrps-10 eif-3.E cgh-1 htz-1 krr-1 nefr-1 oig-5 mvb-12 cogc-6 lim-4 rilp-1 algn-14 dpy-27 rheb-1 cls-2 ipla-1 moag-4 eif-6 pbrm-1 abtm-1 dhs-19 rskn-2 ccm-3
pfd-3 copa-1 cyp-29A4 lmp-1 tank-1 rgs-1 txt-13 zip-2 pkg-2 fbxa-13 sld-2 shc-1 atg-16.1 nstp-10 rpl-41.2 unc-49 acs-2 sdhd-1 hsp-1 nhr-13 marc-6 bub-1 mdf-2 nola-3 abl-1
gld-3 unc-16 rpl-31 bcat-1 smc-3 ceclc-1 aat-3 dct-18 cct-3 mdt-6 hpo-10 ttr-16 aagr-2 sli-1 algn-13 vhp-1 coel-1 unc-60 alh-6 ugt-50 nhr-180 ltd-1 nhr-8 sri-39 nrx-1
atn-1 rpa-1 dhs-25 bca-1 cebp-1 capg-1 rpl-7A rad-54.L haf-2 kup-1 let-607 set-21 jtr-1 mrpl-28 hsp-90 pccb-1 rbm-3.1 ife-2 asd-1 prom-1 dre-1 mce-1 bath-36 tasp-1 ttc-36
natc-1 zig-8 emc-6 mrps-28 ran-4 let-383 vps-4 epc-1 lpd-2 sdz-35 emb-1 vha-19 tric-1B.2 fmo-5 ceh-38 hgo-1 srz-62 ric-7 sel-5 fnta-1 ceh-32 tag-342 swan-1 arx-4 fkb-5
epg-4 dnj-28 mac-1 cpsf-4 lbp-3 pas-6 lgc-25 unc-69 larp-1 cdk-9 act-2 daf-3 dpl-1 par-2 amph-1 lst-6 wht-3 taf-5 immp-1 fip-1 rpt-4 misc-1 rab-30 lido-7 hpo-11
tfg-1 sdc-1 rbm-39 cuc-1 cdc-7 gbb-2 tag-196 cids-1 xnd-1 cdk-1 nxt-1 ckk-1 twk-10 kbp-4 rom-4 pifk-1B sacm-1L enu-3.2 col-8 rps-6 mig-23 gstk-1 teg-4 hpo-35 rab-3
Y54G9A.7 rab-14 tbx-2 snf-1 arrd-13 rpoa-2 pdhk-2 fbxa-51 swd-2.2 nra-4 rsa-1 pck-2 ekl-1 spn-4 nhr-56 nfyc-1 npp-9 mrps-23 arid-1 osta-2 ntl-2.1 sfxn-5 rme-1 wdr-5.3 rfp-1
F45E12.5 imp-3 chd-3 best-23 rgef-1 rgs-2 pcca-1 nhr-207 clp-2 lin-12 rps-19 ostf-4 unc-42 lron-10 pus-1 nhr-87 ulp-2 larp-5 mdt-8 ceh-31 nhr-119 vab-23 kin-3 hip-1 smg-8
sucl-1 eif-3.G ran-5 cash-1 molo-1 pag-3 srx-41 snt-2 pro-1 lgc-52 bub-3 rpn-13 cdr-4 ceh-8 kynu-1 tent-5 natb-1 lec-1 asic-2 tiar-1 gras-1 hcp-6 gly-9 ptp-2 copz-1
islo-1 tra-1 hint-3 npp-25 nhr-57 cup-14 swsn-1 lin-66 nop-1 mut-7 ung-1 vha-15 egl-19 rpb-5 rpl-30 npp-16 gly-5 zyg-8 gpa-1 aakg-5 mob-4 gst-33 pigm-1 rsy-1 lin-25
vnut-1 abu-13 ile-1 pch-2 num-1 cima-1 efk-1 akt-2 tns-1 tlf-1 npp-19 zip-12 ldp-1 ssl-1 ftt-2 pcm-1 tgn-38 let-391 spe-17 npp-12 eif-2Bgamma nhr-255 viln-1 lact-3 tost-1
pix-1 obr-4 abhd-5.2 wapl-1 unc-86 lin-32 rpl-36A syp-3 alh-12 unc-54 cgp-1 pxf-1 mre-11 lbp-9 rde-8 elt-3 sri-19 asg-2 ostb-1 cdk-11.2 trm-2A fbxa-63 tag-281 har-1 mrpl-44
ceh-43 slc-25A32 nlp-4 daf-15 plc-1 nhr-78 cyn-11 erm-1 nasp-2 mec-12 ubq-1 fax-1 pas-7 smc-4 rad-50 gst-13 mes-3 sup-9 avr-14 mcm-6 algn-6 nuo-6 ufbp-1 mat-1 rad-8
pola-1 mrp-5 dph-2 rpn-8 sta-1 rpt-6 tam-1 pas-3 mrps-31 ceh-20 rga-1 cox-14 irx-1 elb-1 bra-2 rack-1 mnk nrd-1 ruvb-2 dnj-10 glo-4 mob-3 klo-1 ran-1 gst-36
unc-11 ugt-26 mbf-1 lsm-7 aars-2 abcf-1 strm-1 gpb-2 klf-3 cav-1 cpna-3 gly-12 ppk-3 ftn-1 hpo-2 scpl-3 polq-1 srw-6 eif-1.A metl-2 rps-3A arf-1 tbc-20 cyy-1 ppm-2
btf-1 pkd-2 dvc-1 klp-16 lron-3 lep-2 pik-1 imp-2 gpr-2 unc-119 nnt-1 lrk-1 rbm-12 dnj-5 vha-16 ska-1 gly-13 msh-5 cnnm-2 tag-72 fubl-2 arrd-22 rhy-1 rga-8 hmg-4
pfd-5 snn-1 acl-12 rme-4 panl-3 tofu-5 exos-4.1 prpf-4 skih-2 aex-5 smgl-1 dscc-1 akap-17A dcaf-1 cbp-1 ppfr-1 cogc-8 set-25 vps-51 col-157 lpd-9 lin-22 dhhc-4 rsp-8 mrp-3
nath-10 fzo-1 cye-1 rbm-5 mcm-10 sup-36 nstp-2 vps-20 unc-103 sqrd-1 sur-7 eif-3.J lin-53 lin-38 chc-1 jhdm-1 icap-1 act-1 nhr-1 nhr-12 tag-278 cri-3 ndc-80 irg-2 prmt-6
zfp-2 scc-2 mans-4 mak-1 spp-22 txt-19 epg-8 serp-1.2 cyp-33C4 rpl-23 nhr-92 hsp-60 uri-1 srv-7 stn-1 trpp-10 ints-3 cdk-4 mrck-1 set-26 git-1 pyk-1 ing-3 sru-48 ceh-74
rtcb-1 sulp-8 btb-14 apg-1 wdr-60 pri-2 moa-2 fntb-1 eat-6 emb-27 praf-3 exos-9 ubc-22 nhl-3 plc-4 atf-6 mig-21 trxr-1 icl-1 cul-1 gon-4 cyld-1 mrps-25 lec-12 vps-26
dhhc-10 ari-2 epg-2 twk-49 hmgs-1 rplp-0 pck-1 psf-2 dog-1 hpr-9 rab-18 vang-1 npp-10 tos-1 bath-40 cka-2 egl-5 nhr-203 idh-1 pqn-59 seip-1 ctg-1 tag-96 nhr-32 hcp-2
hmit-1.1 dnj-1 lin-46 mel-28 unc-37 bmy-1 nduf-2.2 srx-5 unc-4 cit-1.1 zip-1 cpz-2 ari-1.1 let-92 nape-1 abhd-3.2 hxk-3 disl-2 unc-14 gcn-1 cpi-1 ldh-1 cutl-23 ncbp-2 cri-1
lit-1 ghi-1 osgl-1 tbc-18 nfm-1 tofu-1 ptr-24 wago-4
